# decreased plasma anion gap

Organism: Mus musculus (genes given as human orthologs)
Source: Harmonizome dataset MPO Gene-Phenotype Associations
Set type: phenotype
Association: gene-phenotype associations from phenotyping studies of knockout mice
Measurement: association by various assays depending on phenotype

less than the normal interval between the sum of routinely measured cations minus the sum of the routinely measured anions in the blood; the anion gap = (Na+ + K+) - (Cl- + HCO3-) where Na- is sodium, K+ is potassium, Cl- is chloride, and HCO3- is bicarbonate; low anion gap is relatively rare but may occur from the presence of abnormal positively charged proteins, as in multiple myeloma (Mammalian Phenotype Ontology, MP_0005626)

Genes (1):
BMAL1

Link: http://www.informatics.jax.org/searches/Phat.cgi?id=MP:0005626
